# Ehlers-Danlos syndrome classic-like 2

Organism: Xenopus laevis
Source: Alliance of Genome Resources disease annotations
Evidence codes: IEA electronic annotation

An Ehlers-Danlos syndrome that has material basis in homozygous or compound heterozygous mutation in the AEBP1 gene on chromosome 7p13 and that is characterized by severe joint and skin laxity, osteoporosis involving the hips and spine, osteoarthritis, soft redundant skin that can be acrogeria-like, delayed wound healing with abnormal atrophic scarring, and shoulder, hip, knee, and ankle dislocations.

Associated genes (2):
- aebp1.L (AE binding protein 1 L homeolog): implicated via orthology, IEA based on AEBP1 (Hsa)
- aebp1.S (AE binding protein 1 S homeolog): implicated via orthology, IEA based on AEBP1 (Hsa)

Identifier: DOID:0080732
Synonyms: AEBP1-related condition; AEBP1-related disorders; EDSCLL2
Parent terms: is a autosomal recessive disease; is a Ehlers-Danlos syndrome
